Gene list: Death
Species: Homo sapiens
Database: Harmonizome dataset CTD Gene-Disease Associations
Description: A permanent cessation of all vital functions: the end of life; can be applied to a whole organism or to a part of an organism. (Gene Ontology, GO_0016265)
Link: http://ctdbase.org/detail.go?type=disease&acc=MESH:D003643
Set type: disease
Association: gene-disease associations by manual literature curation
Measurement: association by literature curation

Genes (1758):
APOA1, BCHE, CAT, GADD45A, TP53, PTGS2, IL6, ALB, GFAP, FOS, GPX3, JUN, ACHE, IL1B, FAS, NQO1, SOD1, HSPA5, BAX, PRDX6, GSTM1, BDNF, CREB1, LITAF, TNF,
ATF4, IFNG, NFKBIA, MAPK1, CASP3, HMOX1, GLUL, NFE2L2, SOD2, CYCS, EGR1, CLU, BCL2, CASP9, CEBPB, GSTP1, ABCG2, TNFSF10, ICAM1, CCND1, HSPA9, GSTA4, GPX2, MAPK3, GCLM,
GSR, TXNRD1, ANXA5, MAP3K5, GSTA3, PPARG, NFKB1, GAPDH, CDKN1A, GJA1, MYC, ARG2, XBP1, KRAS, HGF, GPX4, VEGFA, GRIN2B, DDIT3, HSPA1A, HSPB1, CP, CCNB1, ARG1, MAPK8,
NR4A1, COX5A, ABCA1, FN1, ATF3, MAPK14, GSTM2, CYP1A2, COX7A2, GSTT1, GADD45B, SERPINE1, BAG3, TXN, GAP43, CCN2, BCL2L1, IL2, CCL2, GNAI2, CXCL8, IL10, HSP90B1, GSK3B, ADORA2A,
ELOVL6, HRAS, SNCA, ORM1, CYP1A1, CXCL2, ABCB1, GMNN, RELA, CYP2E1, FGA, MAPT, EIF2S1, EIF2AK3, GSS, ACTB, NOS3, EGFR, TF, CD14, IL4, TH, GCH1, GSTA1, UCP2,
MMP9, SQSTM1, CASP8, CD86, CASP1, CCL3, IL13, GSTA2, TGFB1, HMGCR, AGRN, GPAM, CASP2, CTSC, APP, CSF2, TNFAIP3, PCNA, IFITM3, NOS2, BIRC3, GCLC, NDUFB3, HK2, TNFRSF1A,
STAT3, COXFA4, ADM, CRP, GSTT2, FTH1, NPPB, GPX1, HSPA8, CDK1, GSTO1, ID1, IER3, JUNB, NCF2, CYP11A1, PRKAA1, MT3, ITGAM, SRXN1, GDF15, CCNB2, RFC1, IGF1, AK2,
STAT1, ATP5ME, FGG, MCL1, SREBF1, IGF2R, PSMB8, AKAP9, ATP5F1C, CRYAB, PTPRF, CES1, ODC1, GAD1, SLC1A2, DUSP1, CTSB, COX15, NDUFS3, GSTM3, MGP, NOX4, NR3C1, LPL, CDH1,
CPT1A, NDUFS4, C3, POR, GRIN2A, ZFP36, HSP90AB1, CTSD, APEH, CTNND1, NDUFA5, TNFRSF12A, DNAJB1, COX4I1, SCD, CASP4, HSP90AA1, FABP7, MAPK9, AQP3, CASP12, CTH, BMP2, POU5F1, GADD45G,
CDK2, PRKD1, NES, CAPN1, FAAH, G6PC1, ATP5F1A, MT1A, SAA2, MT2A, HSPD1, FKBP4, LRRFIP1, PPP1CA, GRIN1, CXCL3, EIF2A, PRKCA, LRP8, TIMP3, RPS27, RPL7, APAF1, MAP2K1, SLC2A1,
RAC1, TGFA, FZD7, HTRA2, ACACA, ATF6, LAPTM5, DUSP5, TOP2A, ARID4A, CTNNB1, ABCC3, APOE, IRS2, RRM2, ANGPTL4, C4B, COX5B, PSMB10, PPP1R15A, TFRC, CEL, PSMD12, WSB1, CASP7,
INSIG1, HSPA4, HSPA1B, NPC2, ME1, ENO2, RET, FABP3, MCM5, XIAP, NACA, NDRG1, SAA3P, PPARGC1A, FADD, H3-3B, DDC, SGK1, MDM2, CCNG2, PPL, CXCR4, KLF9, ATP1A1, ENO1,
PLAUR, CCT8, TAC1, IGFBP1, BTG2, NTRK2, CYP1B1, IL7, CXCL10, ABCC2, PGF, ALDOA, PMAIP1, MX1, CD44, IFRD1, CITED2, DNAJB9, BID, PVR, DHCR7, GEMIN4, SFTPB, FOSL1, SLC40A1,
ACADM, AHR, TEK, A2M, GOT1, TNFRSF10B, PGK1, NFAT5, DRD2, HOMER1, FLT1, TXN2, PARK7, NR4A2, FKBP5, IL12B, PSMB5, ARHGDIA, NFIB, IL1A, NOS1, PMS1, NR1D2, SLC2A2, ADORA1,
PRDX2, MAPKAPK3, HEXA, TJP1, KDR, EDN1, CREBBP, SDHA, ZEB1, DDAH2, PAX8, COX7B, RHOBTB1, CCL20, ETS1, CALR, HSD11B1, MAFF, BNIP3, PIR, LDHA, ADHFE1, UBE2L3, GMFB, AGT,
ACP5, PENK, PRKCB, CDKN2A, MEST, HSD11B2, VWF, CHAC1, CFL1, CXCL1, ANXA2, RHOA, EPHX2, THBS1, AKT1, CYBA, APEX1, H2AX, PON1, PTEN, WEE1, SPP1, BAD, JAK2, TIMP1,
MMP2, ANP32E, UBE2B, COX7C, TFAM, ASS1, BCL2L11, FBXO30, SELENBP1, XDH, FGF2, CRH, ATP5PO, CCPG1, ABCC9, DNMT1, TXNIP, CYP3A4, ANXA1, UQCRC2, ATP2B2, CCND3, IL11, SKP2, SLC20A1,
FOSL2, MGST1, AR, CDKN1B, COL3A1, THBD, GCNT2, LY96, GSK3A, MAP3K7, NDUFS1, MOG, NDUFB7, STAR, BAK1, IL6ST, EIF4EBP1, PLA1A, ERN1, CSF1, VDAC1, PDK1, MAP2K6, DDB2, UBB,
NCF1, COL1A1, FASN, VCAM1, PCK1, SRGN, PLD1, ATP5F1B, TTR, ACO2, FABP5, CCND2, KLF1, PRMT3, CTNNA1, GPAT3, CELF2, IL12A, TNFAIP6, MGLL, TRIB3, SERPINB2, PFKL, CAST, NDUFB4,
DET1, MRPL4, PSME1, ACLY, ID2, USP18, PTPN6, PNRC1, CROT, SOX2, EGF, EPAS1, MCCC1, MTDH, CCNA2, NEFH, AIF1, ITIH3, PRMT1, HNF4A, BECN1, KLF4, HMGB2, ERCC1, SELENOP,
IL2RA, HBB, OAZ2, PARP1, ATF2, CD59, P4HA1, CXCL11, NR1I2, CHRM2, OCLN, AIFM1, COQ8A, ITPR1, NDUFA1, NRP1, ALDH2, EEF1G, DCLK1, NINJ1, CPS1, FDPS, THRA, DIO2, GRIA2,
TLN1, PI4K2B, PLAU, CCL11, CDH2, MAP1LC3B, ESR1, PSMB1, BAG1, CES3, IDI1, SEMA4D, PTCH1, CYP26B1, USPL1, SAA1, COPE, FMO5, FGFR1, F2R, TAGLN, ALDH1B1, TK1, SLC16A1, PDIA3,
MANEA, TIFA, IGFBP3, ABCC1, SOD3, ALAD, BMP4, MFGE8, RND1, MTOR, KLC1, RNF128, ACP1, CCL5, BCL3, NEDD4L, PLSCR3, PDK4, SLC3A2, IRF1, THY1, APOD, PML, PRNP, SORD,
S100A9, GUCY1A1, ABCG8, MAP3K8, CSF1R, PHLDA2, KLHL24, ALDOB, DLG4, JUND, CES2, FSHB, YWHAE, LEP, UPF3B, PGAM2, IFIT3, PAPOLA, USP7, CEBPD, MMP1, CIRBP, ALCAM, HSPH1, POLR1B,
NDUFB2, TBX21, OPA1, GPI, CD70, MUC5AC, DUSP4, RGS2, PLA2G4A, OGG1, CD36, CASP6, HELLS, DGCR6, RPP21, SERPINA1, S100A8, CDC27, IFRD2, SF3B1, PPP3CA, RND3, MCM7, TNFRSF11B, CDC20,
NFKBIZ, ASPM, NRF1, GATA6, PSMD8, NDUFA3, SRF, KRT18, ZFAND2A, CFD, CTSK, COL18A1, CHAT, GALNT4, DBI, ACAT2, RWDD4, SERPINB8, MMP11, FABP1, CCNG1, SLK, GALM, CTSS, ITGB8,
NFKB2, NEDD9, TCF4, PROC, SLC1A3, PRDX1, MAP2K2, KEAP1, SLC7A11, HSPB8, PSEN1, COX6A1, NCEH1, S100A1, C2, RPL7L1, STIP1, FBP1, DES, ANXA4, GAL, ALDH1A1, ADIPOQ, GRIA1, DNAJA4,
NDUFA7, MAP1LC3A, XRCC1, CYP3A5, EXOSC2, RB1, PDIA6, EIF4E, TGFB2, EEF1A2, PDGFC, HAMP, NOP56, PRKAB1, LIMA1, SACS, TPM3, PLCG1, GPNMB, HSPA2, ALPL, NANOG, BLNK, SEPHS2, BCL2A1,
AREG, CKS2, ACO1, SOCS2, IL1R2, SLC13A2, PPAT, NUPR1, SCPEP1, TGFBR1, MMP13, CCNE1, ACTA2, NCOA2, DAPK1, P4HB, GRN, NDUFV2, PER2, SLC30A1, CAMKK2, MAPK11, TRAF4, CACYBP, RAD23A,
UBE2Z, SENP2, BUB1, CAMK2A, MARCKS, CDC42, MCM4, S100B, PTGS1, TUBA1B, PINK1, RHOU, DICER1, PSMC6, RPS2, UCHL1, PSAT1, NPM1, LCN2, HMGCS1, SLC7A5, DNAJB4, CCL19, SLC7A7, GPRC5A,
ZEB2, CYP2F1, STAT4, FST, CXCL9, NELFA, BRD1, SS18, NR1I3, GPT, GCHFR, PDHB, DLG1, ACADS, TPP1, CRIP2, ALOX12, CASP10, CAV1, CDKN2B, SCARB1, CYP7B1, PHB1, CHPT1, ELAVL1,
SLC11A2, PSMC3, IRAK2, GM2A, DDIT4, NDUFA12, MRPL15, NIPSNAP2, QTRT1, CDKN3, ANXA3, CXCL5, TSPO, FABP4, HNMT, RFC5, OPTN, IVD, ATF1, LIPG, HSF1, IGFBP2, PLK2, NT5DC2, S100A4,
S100A6, KYAT3, ELP1, AGPAT5, VPS36, NAGA, HDAC1, CD80, CKB, COL12A1, MRC1, EIF4G1, H2AC6, CHORDC1, CXCL12, GSN, PRKCD, SERPIND1, GLA, TSC22D3, APOA4, PLIN2, TP53BP2, CUTC, MRPL33,
AXIN2, PDLIM7, IRF9, CCT2, ABCC4, B2M, MAFK, VCP, OXTR, SIK1, MCM2, CFI, CD24, LYZ, RPS6KA1, DPYD, IFITM1, IFIT2, ZBTB16, MTF1, CEBPA, GGT1, CCL22, CCN5, SLC5A1,
TNFAIP2, RAF1, HSPE1, OPHN1, NDUFB5, GABARAP, TIMM10, PITPNB, CBR1, CDKN1C, RXRA, ITGA4, CSNK1A1, TNFRSF21, GRB10, CAPG, SIRT1, CCL4, RHOB, TSC22D1, INHBA, PTTG1, ITGB2, MMP14, SLC2A3,
NDUFA6, UBA1, HDAC7, ALAS1, SPATS2L, CYP19A1, ACAD11, PNPLA6, CKAP2, AHCY, IER2, GNAS, SLC22A8, CALB1, TCP1, POLA1, ALDH7A1, CSRP1, SRC, ROCK1, KYNU, SLC22A6, TPM1, ZKSCAN1, PEX12,
SSB, SHB, CCDC88A, PC, HPX, DFFA, FOXO3, NRAS, APCS, SERPING1, DHFR, SERPINA3, CAMK2B, CIDEA, ABCD3, PTGER2, RSAD2, TSC2, PPARGC1B, FIS1, MGAT1, ASB13, SOX13, PRICKLE2, DNAJC7,
IGFBP5, KLF6, BIRC5, EBP, PSAP, TNFSF9, CD69, SLC39A8, PSMC5, SPARC, CFH, MAP2K4, FGFR4, MVP, NFIX, PSMD3, CFTR, GNS, HNRNPC, PGM2, CXCL6, PEX3, WNT10A, SELP, HIPK2,
PPP2CA, IL18, IL5, NCAM1, S1PR1, MXD1, MAP2K3, BMP6, CXCL14, IFNGR1, MIR21, NDUFB6, SAA4, SNU13, MAPK10, MAFG, TNFRSF9, IL24, AMPD3, OSGIN1, GSTK1, RPL6, CEBPG, FGF9, CENPE,
SREBF2, COL6A3, RASD1, TNFSF11, GABRA5, CD40, VPS13A, ADNP, NUDC, SPATA7, ATP6V1C1, SMN1, VIM, TAPBP, RPL27, GTF2B, CHRNA4, ATF5, SPTAN1, ENO3, IKBKG, POLE2, FASLG, RAD51, PPP6R2,
ADIPOR2, NDUFB8, ADIPOR1, CASP8AP2, RPL9, BLVRA, UAP1, CD2BP2, AGTRAP, SOCS5, IL15, PYGL, ANPEP, LEF1, RARA, PTK2, ITGAV, EGR3, BLVRB, ETS2, DUT, WNT5A, SDC2, EZH2, ACSL4,
CTRB1, PSMD7, HLA-DMA, ATP5MG, FXN, SMARCE1, SRPK1, CYBB, AQP4, C1QB, F7, GSTM4, CHUK, DUSP6, SYP, CYP4B1, SDC1, MEF2C, CKM, MPDZ, SLC17A1, IFI35, EPN2, UQCRH, IRF2,
USP3, REV1, CRYBA2, TUBGCP2, PLA2G7, MTHFD2, BIRC2, ACTA1, ACSL3, NT5E, PROM1, RPSA, CYP2C8, SPTBN1, ALOX5AP, CSTB, LBP, WT1, LCAT, MALT1, BCL6B, LMNB2, AGPAT2, CFLAR, EIF2B4,
DEDD2, MAPK4, EHBP1, SCAMP1, NTHL1, CCN1, CGB3, KLF2, PRDX3, MAF, CTSZ, PSMD6, GATM, ELK3, SLC3A1, PON2, LTA, GBP2, CHCHD10, TBK1, CD74, GLRX, MSH6, AFP, NR1D1,
CLDN18, POLDIP3, FAM111A, AQP8, NEFM, CHRNB1, HIF1A, NDUFS8, FNTB, RRM1, UBC, SOX4, IFIT1, NPY, IL1RN, SLC2A4, EREG, PYCARD, PTGDS, BRCA1, CCR5, DRD1, CHRNE, CSRNP1, MSI2,
PARP14, MPST, TIMM17A, NNAT, DPP3, GPX7, IER5L, PRDM2, SFTPD, NME7, RELB, MAOA, CYP2B6, SOCS3, CFB, BCL6, SMAD7, PFKFB3, TIPARP, SLBP, ENTPD1, TUBG1, GNAI3, LBR, BNIP3L,
RAD50, PCK2, ARC, CNR1, CPO, FADS1, FAM149B1, TYW3, IFNB1, NTF3, KLF5, ADAMTS1, SOX9, TOP1, NFKBIB, ABCA5, CAPNS1, MRPL12, C1S, AKT2, F3, SLC18A2, ACAA2, CD68, ABCC5,
CBS, PTHLH, TMPO, CPT1B, AKR1C2, ERBB2, EDEM1, TNFSF12, MACF1, TARS1, CUL3, DAP3, ABCG1, CYP2D6, MIR125A, OTUB1, EDEM2, MPO, POLR2K, TRIM31, DKK1, IL33R, GDNF, SP1, COX6C,
SLC6A12, CUX1, ASCL1, COX6B1, CD82, PSMA7, IRF3, ARAF, LDHB, KIT, GATA3, CALM1, UGT1A6, ATM, PPP1R3B, ATXN3, HMGCL, TLR1, DPP7, AGPAT3, SARDH, H1-10, ZYX, PHGDH, PKLR,
RBP1, IDH1, KLF10, DNMT3A, HADH, CMPK2, CCNH, EN2, MARCKSL1, CCR6, ALKBH5, SSR3, ARHGAP25, POLR1E, SCGB3A1, PPARA, SQOR, PIGN, SUMO1, SFTPA1, IGF1R, PDCD4, CD38, PTP4A1, TIMP2,
NTRK3, PSMB7, GLB1, CLEC7A, DHODH, DDT, F11R, JAK1, UBE2D3, TCN2, LTBR, ETFDH, BRCA2, RPS6KB1, PTGES, ATP5F1E, PSIP1, LMO7, SIAH2, P2RX4, LTA4H, CXCR3, CNTF, CSF2RB, SULF1,
LAMP1, KLKB1, SDCBP, RCAN2, EFNB1, SRSF3, DNAJA1, MYH7, ACKR1, CYP7A1, XIRP1, MRPS23, NUDT3, CTNNBL1, INMT, USP14, MAPK6, GAB1, SET, RBM39, HCK, NABP1, IQGAP2, KIF20A, ABCG5,
POMC, UGT2B7, PLA2G6, IREB2, CARTPT, TCF7L2, PLCB4, FANCG, PRF1, LAMP3, RIOK3, DDR1, PPBP, DLC1, MYO5A, GHR, SLCO1C1, VDAC3, ACAD10, SYNRG, LMAN2, MRPS11, APBA1, PAX5, DIABLO,
NEFL, PCBP3, PSMB6, LGMN, FCGR2A, SYK, SERPINA6, HNRNPU, ETFA, TMT1A, ST13, GLI2, GLI1, HIVEP1, EHHADH, ENPP2, FGB, COL6A2, HNRNPK, GNA13, STEAP4, RPS3A, LRG1, HBA1, TNNC1,
ABHD4, E2F3, HES1, POU1F1, NDUFA8, SCARB2, GLIPR1, IL20RA, G0S2, EIF3B, SSH2, GOPC, PTMS, UQCRC1, ATP2B4, MASP1, NFIC, TSN, STOML2, TBP, RAB11FIP2, RAB22A, GTF2E2, TNFRSF1B, CRISPLD2,
ETFB, NPY1R, CCNC, NAT1, PDGFRA, PTGR1, NR1H3, DNAJA2, SUCLG1, STOM, PDHA1, ERO1A, NID1, DKC1, ALDH1L1, HIGD1A, TOP2B, BCL10, CCNL1, MIR34B, DCTN6, APOC4, SYN3, LDLR, UBE2C,
NAMPT, MSMO1, EDF1, ECEL1, PMPCA, SNAPC5, FXYD7, DYNLRB1, SHPRH, PEPD, MCM6, MRE11, KCNJ8, MDH2, TAGLN2, GLDC, CHI3L1, FZD2, CALCA, DPYSL2, NOTCH1, PSMA5, RAMP2, PDLIM1, RAD23B,
METAP2, ILK, NDUFB11, GRM6, CMAS, PHLDA1, INSR, PRPF4, NUDCD2, ACVR1B, MIR26B, ABHD17A, GSAP, DCXR, SIRPA, TP53INP1, MBP, CD8A, PXN, TRAF6, CNN1, F8, NGF, HMGB1, NRG1,
HSD3B1, PDK2, SERPINB5, SPDL1, VHL, PSMD1, PLS3, GABRA2, GFRA1, C9, AQP1, MIR150, HMGCS2, FOSB, NSD3, TSG101, PSMB2, IRF2BPL, SNRNP70, TERF1, CSRP3, C8G, ACOX2, DTWD1, SLC27A1,
NPRL3, UNC13C, EIF2AK2, IVNS1ABP, USP4, PWP2, POLR1C, COQ2, MX2, ARMC10, CTSL, ABCB4, JUP, DNAJB6, CALD1, KIF20B, PSMC2, SRSF2, NSDHL, TIA1, ASPH, FDFT1, PLAT, RGS5, MIR34C,
MELK, GAD2, SOX17, TUBA4A, ATG5, CCL17, PTGIS, PLSCR1, SQLE, G6PD, PEX1, POLD1, HOOK1, ZNF292, DLL4, SSTR4, NCBP1, EMD, RABGAP1, MRTO4, SART3, CPPED1, TLR4, APOC1, NFATC1,
TST, TRAF2, ELF3, CCL7, LOX, RNASE7, LAMP2, PSMC4, TLR3, SFRP1, DLD, C5, NPPA, CREB3, SIRT5, MRPL2, GTF2A2, SCAPER, WDR47, PPARD, FBLN1, SLC16A3, FKBP1A, PROCR, BARD1,
NOLC1, PAICS, PIK3R1, HBEGF, MSR1, ERCC4, SMAD1, CLK1, CD63, SHH, CRYZL1, SPEN, PTOV1, WDR19, PHF3, G6PC3, CDK20, RPS25, DMXL2, GTF2H2, THRAP3, ATP6V1H, PSMA2, PSMA4, FOXA2,
LPAR1, PLTP, ELN, OSMR, PSMB9, PSMB4, EFNB2, ANGPT1, NDC80, COX7A2L, NDUFA9, NDUFS7, STK24, DR1, PEX14, MIA, CDH16, FBXL5, OTULINL, TRMT6, MIS18BP1, CKS1B, MAPKAPK2, TMX4, ASAH1,
MLF2, TALDO1, C1QA, ADAM17, SERPINF1, TUBB2A, GSTZ1, BMAL1, STAT6, ADH1A, SLC6A6, PTPN11, MARCHF9, SMAD3, MET, EPO, ABCA3, AP1B1, WNT1, CD27, SHOC2, NHERF1, ID4, SYNCRIP, DNPEP,
BTN2A2, KRT17, RBP2, ZFP36L1, APOA2, MIP, CELA2A, PAN2, FKBP8, ASH1L, TIMM8A, SMURF1, CDK4, GRIA3, RELN, MGST2, RFC3, NUCLEOLIN, NDUFB9, ALDH3A2, HMOX2, ALDH1A3, NDUFC2, RPS21, EGFL7,
HNRNPA2B1, RPL26, SAR1B, TMEM33, WDR3, APOB, TERT, RBM15, HK1, TGM2, ACACB, ECHS1, XPA, BCAT1, RTN4, ACOT2, TLR2, SOCS1, RBL1, DDAH1, GPD2, LHB, PF4, PTGER3, RRAD,
ASNS, PGAM1, SLC6A3, ABTB3, HPRT1, ACSL1, GLRX2, HSF2, RPL14, TMEM50B, CD22, COQ7, MCOLN2, UGT2B28, SAT1, NUP98, ARIH2, HSPBAP1, CHD7, IARS1, GCSH, TNNC2, CEACAM1, CHRNA3, DGAT1,
DBP, VASP, GPD1, SHC1, CYP17A1, CSF3, IDH2, DECR1, HLA-DMB, REL, UBE2G1, PURB, P2RY14, HNRNPD, LAT2, EYA4, NOD1, RPS6KC1, ANKRA2, INSM1, CACTIN, PSMD2, BRD3, EXOC6, RNF213,
TRMT1, DOK4, RAB5B, FAM110B, RNF6, STRN3, PITPNM2, OLR1, MYH6, VNN1, ACOX1, ACAT1, YWHAZ, VCL, RASSF1, DNAJC3, PRL, DDX39B, LAMTOR2, CD99L2, MOXD1, NKTR, TOR1A, PEX13, MRPL19,
ARPC4, IFT80, NAGK, SLC6A2, ATP6V0E2, RGS16, SLC9A1, TGIF1
